Transcription factor: SP4 (Sp4 transcription factor)
Species: Homo sapiens
Database: ChEA3 tissue library, innate immunity
Content: genes co-expressed with the factor in samples of this tissue

Co-expressed genes (300):
ZNF22, ZNF441, LANCL1, TBC1D19, RAB33B, ANKIB1, ZNF772, MAPK8, HBS1L, TET1, GNPDA2, SMARCA5, TBL1XR1, DDX6, ZC4H2, WDR48, L3MBTL3, HACE1, EXOC5, ZFR, FUBP1, ZNF184, JRKL, MATR3, RSBN1,
ZNF254, SMARCE1, AZIN1, RO60, HSPA13, KLHL9, PPP2R5C, ZNF260, NEDD1, EPM2AIP1, ZNF181, MAN1A2, CEP290, ASCC1, DDX50, SEPTIN7, AASDHPPT, CCND2, NUDT21, DCAF17, RANBP6, RFC1, HNRNPR, HEMK2, CDKAL1,
SHOC2, ATP8A1, TAFA1, SET, ALMS1, DMTF1, ZNF558, DCK, CSDE1, LRRCC1, ZNF148, CUL4B, TSN, JAKMIP1, CLASP1, NR2C2, SMC5, CCP110, RNF38, ARHGAP5, ZNF678, PDS5B, EIF4BP3, DHTKD1, DHX40,
ALKBH8, BBX, CSNK1G3, TTBK2, SENP6, ANKRD26, CEP57, CPLANE1, SUCO, NEK1, SLC12A2, TP53BP1, NKAPD1, RPRD1A, CASP8AP2, SETBP1, ZNF644, TOMM20P2, ZRANB1, ZNF518B, TPR, SKA2, KMT2A, CEP97, HAUS6,
BRMS1L, SRSF10, COPG2, ZNF484, LZTFL1, UFSP2, ALDH6A1, DMD, USP47, PHF3, TMOD3, LIN7C, OBI1, G3BP2, PRICKLE1, FBXW11, ZKSCAN1, TMEM170A, BDP1, PCNX4, BBS7, HLTF, PDIK1L, ZMYM4, NSD3,
DENND5B, ARPP19, PCMTD1, SENP2, ATXN7L3B, ALG10B, DIPK2A, NONO, YME1L1, ANGEL2, MARCHF6, SIN3A, USP37, ZNF292, AKAP9, VTA1, PPM1B, PRKAR2B, CDKN1B, EFCAB7, NFYB, ZNF160, CFAP97, KLF12, ZNF627,
ZNF12, FRS2, PLEKHG1, HIPK1, ZNF730, PDCD4, ERC1, RBM27, ZBTB18, ERCC6L2, ZNF354C, IFT172, ZFP14, FRYL, SMARCAD1, C1GALT1, APPBP2, CETN3, PPP4R3B, ARID4B, FXR1, DAAM1, FER, SNPH, CAMK4,
SNAPC3, ZNF770, PRKCI, CAPN7, CLASP2, DOP1A, KAT6B, MIB1, OGA, ZFP90, DCUN1D4, SPAST, RORA, ANKRD12, ERC2, FBXO45, MIGA1, TOX, GAB1, VBP1, NF1, RNF20, ZNF607, ANKRD13C, STRBP,
SMC3, ZMYM2, DENR, WDR47, STXBP4, AP2B1, TIA1, ZNF197, UBE3A, ZFP1, APC, ZNF286A, EPHA4, MOB1B, MYO9A, RNF144A, YPEL1, ACBD5, BOD1L1, CUL5, PCMTD2, BARD1, TM2D3, KLHL27, TRIM37,
MAP1A, MTX3, CHML, ZFP30, CHD8, ATAD1, BLTP1, UBA6, VMA21, ZBTB44, SOX4, TRMT11, CASC3, ATRX, DBR1, LZIC, CELF2, ZSCAN23, TMEM14A, CD200, SRBD1, BTBD3, SRGAP2C, SUDS3, TCF20,
TOP2B, PJA2, IMPACT, IPMK, CSTF2T, SETD2, LNPK, RBM18, TAF9B, SCAI, SCAMP1, TRIM44, ZDBF2, CLCN3, KIAA1143, SPIN4, ZNF606, ZNF638, SNRK, CBX5, ZNHIT6, PMS2, SLC39A10, DDHD2, ZFP28,
EIF4B, TAOK1, STAU2, GAN, HSF2, ZNF432, ERBIN, NUCKS1, RFX3, TRIM23, TNKS, FBXO3, ANP32E, SBF2, CHD6, KIF5B, PHC3, MCC, ZNF608, RP11-382A20.3, KIAA1958, CSNK2A1, ZNF154, TMTC4, RSF1
